Gene set: PMC11173325__F1
Species: Homo sapiens
Database: Harmonizome dataset PFOCR Pathway Figure Associations 2024
Description: The mTOR signaling pathway and the cellular functions driven by the formation of its two main complexes, mTORC1 and mTORC2 (Pathway Figure Optical Character Recognition, )
Study: PMC11173325
Link: https://pfocr.wikipathways.org/figures/PMC11173325__F1.html
Set type: pathway
Association: protein-pathway associations extracted from figures in published literature
Measurement: association by literature curation

Genes (9):
- DEPTOR (DEP domain containing MTOR interacting protein)
- IRS1 (insulin receptor substrate 1)
- PDK1 (pyruvate dehydrogenase kinase 1)
- PTEN (phosphatase and tensin homolog)
- RHEB (Ras homolog, mTORC1 binding)
- SGK1 (serum/glucocorticoid regulated kinase 1)
- TSC1 (TSC complex subunit 1)
- TSC2 (TSC complex subunit 2)
- TTI1 (TELO2 interacting protein 1)
